GO term: venom-mediated blood coagulation
Species: Danio rerio
Database: Gene Ontology annotations
Description: A process in which an organism initiates, promotes, or enhances blood coagulation in another organism via the action of a venom.
Identifier: GO:0044469
Synonyms: envenomation promoting blood coagulation; envenomation resulting in positive regulation of blood coagulation in another organism; envenomation resulting in positive regulation of blood coagulation in other organism
Parent terms: is a venom-mediated perturbation of blood coagulation
Aspect: biological process
Evidence codes: IEA electronic annotation

Genes annotated directly (1):
- f10 (coagulation factor X): involved in, IEA
